Gene set: Mel JuSo
Species: Homo sapiens
Database: Enrichr library DepMap WG CRISPR Screens Broad CellLines 2019
Set type: genes whose CRISPR knockout reduces the fitness of a cancer cell line
Resource: https://depmap.org/

Genes (391):
VPS45, PGM3, TFG, ZNF622, GLRX3, KDSR, SOX10, CYB5B, MBD3L2, CAMLG, TWF1, OBSL1, TOMM70, TIMM17A, AMD1, NRAS, YME1L1, EMC2, KLF6, PSPC1, NCLN, AKIRIN1, OST4, ABCG1, PIAS1,
PRP4K, NDUFB3, C3orf38, POLG, CBLN1, BPTF, PIGH, SELENOI, GPAT2, DOLPP1, MAPK1, UBE2O, H3-3B, ILK, TUBD1, SLC3A2, CDC50A, DPH5, PFDN4, STT3A, ARHGEF7, ODR4, PEX26, HEATR3, UBIAD1,
UFSP2, PEX13, H3C11, NPIPB5, ARHGAP11A, PTTG1, ARHGAP11B, MED23, FASN, RAF1, WSB2, MFSD11, ATP5MG, C1orf74, DROSHA, PEX14, COA6, RAB18, SLC38A2, MECR, MED24, ELMO2, PRR22, USE1, PALB2,
MCRS1, OR1E2, MGAT1, CRTC3, BOLA2, FBXW11, C22orf23, PDE12, MEX3A, CANT1, PEX1, TMT1A, USP17L5, PTMA, H2AC7, CYP4F11, OGDH, FOXL2, RRAGA, TIPRL, PDCL, IPO4, NOA1, NFYA, DNAJB6,
SPRING1, ATP1B3, WDR48, OR4N2, FABP5, OXSM, WWTR1, MGLL, CRTC2, YTHDF2, CHTF18, TEAD1, NF2, PAK2, OGFR, PDCD6IP, RER1, C19orf25, DARS2, PEX10, PA2G4, PARN, GNG13, TMEM127, WDR54,
CCDC144NL, NAGLU, KHSRP, MAD2L1BP, ANKS6, POTEI, DPPA5, USP1, PRDX1, COA5, H2AC18, LINC02875, MDM4, MRPS30, HSD17B4, KRTAP21-1, ACACA, LIN52, TRMT61A, SLBP, AIP, RAPGEF6, SMARCD1, TMEM41A, KPNA6,
PGLS, MT2A, CAMSAP2, STT3B, ARHGAP1, CTU1, SSB, EPC2, CDK4, B3GNT4, MTRNR2L1, VDAC1, DERL2, RANBP3, SLC2A1, ZACN, TPM4, NUFIP1, KCNA10, PAN2, NDUFA5, CLPB, PEX12, IPO5, DAXX,
MTERF4, IGF1R, SLX1A, NPIPB6, HTRA2, DLST, CIAO2A, MSI2, EXOC2, RBSN, RPIA, SLC39A10, ZNF593, WDR89, LGALS3BP, CDH2, SAMD4A, PAGR1, SAP130, LIMS1, INTS12, TAF5L, MCM10, MZT2A, PEX19,
GFPT1, TAF12, CENPF, MSRB1, RNASEH2A, GATAD2A, ZNF335, SEC31A, DET1, EEF1E1, COIL, SNAP29, SHOC2, NEK2, GSTM4, H1-4, RPL13A, RFFL, BRIP1, COG6, BRD8, SREBF1, KMT5A, TPM2, GOLT1B,
IRS2, MEAF6, ZNF506, CCDC137, LYRM2, EGLN1, NME6, TYMS, PPM1D, ACSL3, KCTD10, ZNF133, MTCH2, RAB14, CSH2, ICMT, SPDYE1, KLF7, PEX6, HAX1, GON4L, NT5C, H2BC3, FSAF1, PCDHA4,
ZC3H10, MRPL46, DPY30, HNRNPA2B1, STRA13, VPS36, CTDNEP1, KBTBD2, MDM2, NBPF15, FURIN, PFKFB4, BET1, CRAMP1, DTX2, MRPS18C, MTX2, ITGAV, IDH3A, DUSP10, VPS54, C16orf86, SLC25A19, PYURF, UBE2G2,
TADA1, TDP2, TMEM242, CEP152, STAMBP, PXN, CDC25A, C1QTNF1, FDX1, PEX2, H2AC14, USH1G, H2BC10, DDN, TRMT10C, KIF2C, H2BC15, TSC22D2, MRPS2, TTC14, COP1, MRPL51, SNX32, ACOX1, TXNDC17,
SOX9, PSME3, TRIT1, DUSP4, VCF1, HNRNPA0, SYNCRIP, COG7, RBM4, TMEM240, MRPS15, UBE3D, PEX5, GTF3C3, ZEB2, MAPKAP1, AGPAT2, GEMIN2, UBE4B, CAB39, AGO2, MITF, C17orf58, CEP68, SOCS3,
DNAJA1, DPH2, BCAS3, ATP5MC1, COMMD8, CAND1, H2BC18, KIF18B, ARPC2, SLC7A1, GNL1, E2F3, ABT1, ZNF24, EIF4EBP1, HRAS, AMFR, DOCK7, NHEJ1, ESPN, ACLY, MRPL24, PTP4A1, PTDSS1, GOLGA6L10,
CTBP2, SAMD4B, SREK1, TRIM49C, COX10, ELOA, ACOT12, SLC4A7, SLC25A48, DHRS7B, NDUFAF7, SMARCA5, CENPP, ACD, KRTAP9-4, WDR83OS, SYVN1, GET4, ACBD5, MARK2, EMC6, NSD1, METTL23, HSD3B1, TMEM235,
DPH1, EPC1, SPTSSA, NEMF, KRTAP10-9, CLPS, DLG5, DHX29, RPL26L1, MRPL37, ELP4, AHCYL1, ATP5PB, LLPH, ENGASE, CASC3
